stress-induced mitochondrial fusion
Bos taurus, Gene Ontology annotations

Merging of two or more mitochondria within a cell to form a single compartment, as a result of a disturbance in cellular homeostasis.

Identifier: GO:1990046
Parent terms: is a mitochondrial fusion; is a cellular response to stress
Aspect: biological process
Evidence codes: IEA electronic annotation; ISS sequence or structural similarity

Genes annotated directly (2):
- STOML2 (stomatin like 2): involved in, ISS
- THG1L (tRNA-histidine guanylyltransferase 1 like): involved in, IEA; ISS
